Organism: Rattus norvegicus
Source: miEAA, GO Annotations indirect mature

microRNAs (1):
rno-miR-17-5p

microRNA set: negative regulation of supramolecular fiber organization (GO:1902904)
